NFE2L2
Homo sapiens, Harmonizome dataset ChEA Transcription Factor Targets

nuclear factor, erythroid 2-like 2. This gene encodes a transcription factor which is a member of a small family of basic leucine zipper (bZIP) proteins. The encoded transcription factor regulates genes which contain antioxidant response elements (ARE) in their promoters; many of these genes encode proteins involved in response to injury and inflammation which includes the production of free radicals. Multiple transcript variants encoding different isoforms have been found for this gene. [provided by RefSeq, Jan 2012] (NCBI Entrez Gene Database, 4780)

Link: http://www.ncbi.nlm.nih.gov/gene/4780
Set type: transcription factor
Association: target gene-transcription factor associations from low-throughput or high-throughput transcription factor functional studies
Measurement: association by data aggregation

Genes (1482):
AACS AAK1 ABCA12 ABCA4 ABCB6 ABCB9 ABCC1 ABCC12 ABCC2 ABCC4 ABCC5 ABHD12 ABHD17C ABHD2 ABHD4 ABHD5 ABI1 ABLIM1 ACACB ACAP2 ACAP3 ACO1 ACO2 ACTL7B ACTN4
ACTR3BP2 ACYP1 ADAM17 ADAM22 ADAM23 ADAMTS6 ADAMTSL4 ADAT2 ADCY1 ADCY7 ADCY8 ADD3 ADGB ADGRB3 ADGRL2 ADGRL4 ADH7 ADK ADO ADRM1 ADSS1 AGA AGL AGO1 AHR
AIMP2 AIP AK5 AKAP11 AKAP6 AKAP7 AKIP1 AKR1A1 AKR1D1 AKR1E2 AKT3 AKTIP ALDH1A1 ALDH3A1 ALDH8A1 ALDOA ALG10B ALOX5AP ALPK2 ALS2 ALX1 AMBP AMOT AMPD3 ANGEL1
ANGPT1 ANK3 ANKLE2 ANKRD16 ANKRD30BL ANKRD44 ANKRD46 ANKRD7 ANO10 ANP32A ANXA1 AOPEP AOX1 AP5Z1 APIP APOBEC3H APOL6 APOO APOOL APPBP2 APPL2 ARAP2 AREG ARFGAP3 ARHGAP18
ARHGAP23 ARHGAP25 ARHGAP32 ARHGAP5 ARHGDIB ARHGEF28 ARID1B ARK2C ARRDC4 ASB2 ASB3 ASB8 ASF1A ASGR1 ASTN2 ATF1 ATG16L2 ATG5 ATL2 ATL3 ATP1B1 ATP2C1 ATP5MC3 ATP8B4 ATRNL1
ATXN1 ATXN7L3B AURKB AUTS2 AVPI1 AVPR1A AXIN2 AZIN1 B3GALNT2 B3GNT2 B3GNT5 B4GALNT1 BABAM2 BACH2 BAX BBS5 BBS9 BCAR3 BCL2L11 BCL2L14 BCL6 BET1 BFSP2 BICD1 BID
BLK BLMH BLTP3B BLVRB BMP4 BMP6 BMP8A BMPER BMPR1A BRD10 BRI3BP BSN-DT BTBD3 BTC BTG1 BUD31 C10orf105 C1GALT1 C2orf80 C3orf80 C5orf24 C6 CA2 CABIN1 CACHD1
CACNA1D CACNA1E CACNA2D1 CACNA2D3 CADM1 CALHM4 CALHM5 CAMK1D CAMK2D CAP2 CAPN7 CAPNS1 CARF CASC2 CASP6 CAT CATSPER1 CAVIN2 CAVIN3 CBR3 CBX4 CBX6 CCDC54 CCDC66 CCDC69
CCDC90B CCDC91 CCL1 CCL8 CCNT2 CCT8L2 CD164 CD247 CD274 CD302 CD34 CD3G CD9 CDADC1 CDC34 CDC42BPA CDC42EP3 CDC50CP CDCP1 CDH11 CDH2 CDH5 CDH6 CDH8 CDH9
CDK17 CDK19 CDK5RAP2 CDKN1A CDKN2B CDKN3 CDS2 CDV3 CDYL CEBPB CELF2 CEP120 CEP135 CEP170 CEP20 CEP290 CEP57L1 CEP68 CEP70 CEP85 CES1 CFAP36 CGRRF1 CHAF1B CHIC2
CHN2 CHORDC1 CHPF2 CHPT1 CHRM3 CHST11 CHST15 CHSY1 CILK1 CILP2 CITED2 CKAP2L CLASP1 CLCA3P CLCN1 CLDN3 CLDN4 CLDND2 CLEC1A CLECL1 CLHC1 CLLU1-AS1 CLN5 CLSTN1 CLTC
CLXN CNTN1 CNTNAP5 COA1 COA6 COIL COL14A1 COL1A2 COL25A1 COL4A1 COL5A1 COL8A1 COLEC10 COLEC12 COMMD6 COMMD9 COPG1 COPS7A COQ7 COQ8A CORO2B CORO7 COX20 COX6C CPNE4
CPNE8 CPPED1 CPT1A CR1L CR2 CREG1 CRELD1 CREM CRIM1 CRYBG1 CRYZ CSF3 CSMD3 CST6 CSTB CSTF2T CTIF CTNNA1 CTNND1 CTSB CTSC CTSO CUTC CWC25 CWC27
CWH43 CX3CR1 CXCL5 CYP1B1 CYP39A1 CYRIB CYTH3 DAAM2 DAB2IP DAGLB DAP DAPK1 DAPP1 DCAF6 DCLK2 DCN DCTD DCUN1D2 DCUN1D4 DDC DDR2 DEFB113 DENND2B DENND4A DENND4C
DENND5A DESI2 DGKZ DHX35 DHX37 DHX40 DHX57 DIP2A DIPK1A DIRAS2 DLGAP1 DLGAP5 DLX2 DNAJB6 DNASE1L3 DNMT3L DNPH1 DOCK5 DOK1 DPPA4 DPY19L1P1 DPYD DRC8 DSC3 DTHD1
DTWD1 DTX4 DUSP1 DUSP22 DUSP4 DUSP5 DYNLL2 DYNLRB2 DYRK1A E2F2 E2F6 ECD ECM1 EDNRB EEA1 EEF1A2 EEFSEC EEIG1 EFCC1 EFL1 EFNA5 EFNB2 EFR3A EGFEM1P EGLN3
EHBP1 EHF EIF3H EIF4E3 ELOVL1 EMC2 EMC7 EMP2 EMSY ENAH ENC1 ENPP5 ENPP6 ENTHD1 ENTPD5 EPB41 EPHB3 EPHX1 EPM2A EPS8L3 ERC2 ERCC4 ESD ESR1 ETAA1
ETNPPL ETS1 ETS2 ETV6 EXD1 EXOC2 EXOC6 EXPH5 EXT1 EXT2 EYA1 EYA4 F3 FAAP100 FAM120A FAM131B FAM135B FAM13C FAM241A FAM43A FAM53B FANCL FAT4 FBF1 FBLIM1
FBXL17 FBXL3 FBXO33 FBXO43 FCHSD2 FCSK FDFT1 FEM1B FERMT3 FETUB FGD2 FGD3 FGF10 FGF11 FGF23 FGF7 FGL2 FJX1 FKBPL FLACC1 FLVCR1 FMNL2 FN1 FNBP1 FNDC3B
FNTA FOXA2 FOXD1 FOXK1 FOXP1 FOXQ1 FRK FRMD5 FRMD6 FRMD8 FRRS1 FSCN1 FSHR FTH1 FTL FTX FYN FZD6 FZD7 G3BP1 G6PD GABARAPL1 GABRP GADD45G GALK2
GALNT2 GALR1 GAPDH GAS1 GATD1 GATD3 GBA1 GBE1 GCFC2 GCLC GCLM GCNT1 GDI2 GDNF GIN1 GIPC2 GJA1 GJA3 GLI2 GLIS3 GLYCAM1 GMDS GOLIM4 GOLPH3 GOLPH3L
GORAB GORASP2 GPC5 GPC6 GPCPD1 GPR161 GPR85 GPT2 GRB10 GRB14 GRHPR GRIA2 GRID1 GRIK4 GRIP2 GRK5 GRM1 GRN GRPR GSAP GSTA3 GSTA4 GSTM1 GSTM2 GSTM3
GSTM4 GTF2A1 GTF2E2 GTF2H1 GVINP1 GYG2P1 GYPC GZF1 H1-2 H2AC17 HABP2 HACE1 HAPLN1 HAPSTR1 HAS2 HBP1 HCG22 HECA HEPH HERC3 HES1 HEXA HFE HHEX HIBADH
HINT3 HIPK2 HMOX1 HPD HS3ST5 HSD17B7 HSP90B3P HTR7 IDE IDH1 IDS IER5L IFIT3 IFT27 IFTAP IGF1 IGF2BP2 IGFBP3 IGFBP7 IGLL5 IKBKG IL12A IL15 IL1R2 IL33
IL7 ILDR1 ILDR2 ILRUN INF2 INHBB INPP4B INSIG2 IPCEF1 IPMK IPO13 IPO9 IRAG1 IRAG2 IRAK1 IRF1 IRF2BP2 IRF2BPL IRS1 IRS2 IRX2 ITGA8 ITGB2 ITGB8 ITPR2
ITPRIP ITSN2 IVD IZUMO1 JAG1 KANSL2 KAT5 KAT6B KATNIP KCMF1 KCNA4 KCNAB1 KCNF1 KCNH3 KCNH5 KCNJ15 KCNJ2 KCNN1 KCNV1 KCTD11 KCTD17 KCTD20 KDELR2 KHDRBS3 KIAA1217
KICS2 KIF1B KIF26B KIF2A KIF3C KIFAP3 KIR3DL2 KITLG KL KLF12 KLF4 KLF5 KLF6 KLF9 KLHDC8A KLHL21 KLHL31 KMT2A KNSTRN KRAS KREMEN1 KTN1 L3MBTL3 LACTB LAMA2
LAMA4 LAMC1 LAMC2 LAMTOR2 LAPTM4B LAPTM5 LAYN LBH LCP1 LDAF1 LDLRAD4 LEFTY1 LEMD3 LGALS3 LHFPL2 LHX1 LHX2 LIFR LILRB4 LINC00273 LINC00299 LINC00589 LINC01548 LINC02902 LMCD1
LMF1 LMNA LMO1 LMO7 LNPK LNX1 LOC100132891 LOC100133050 LOC100506274 LOC100507501 LOC284837 LOC389033 LOC400958 LOC441666 LOC554206 LOC63930 LOC642236 LOC729970 LPIN1 LPL LPP LRBA LRCH1 LRFN3 LRIG2
LRMDA LRP12 LRP2 LRP8 LRRC49 LRRC4C LRRC75B LRRK1 LRRN2 LTO1 LYPD6B LYPLAL1 LYVE1 MACF1 MACIR MAF MAFF MAFG MAGI3 MAGOHB MAL MALAT1 MAMDC2 MAML2 MAN1A1
MAN2A1 MAOA MAP3K1 MAP3K4 MAP3K9 MAP4K3 MAPK8 MAPKAP1 MARCHF7 MARCKS MAST2 MAT2B MATN2 MB21D2 MBP MC3R MCFD2 MCM9 MCOLN2 MCUB MDFIC MDM2 MED29 MEGF11 MEGF9
MEIS1 MEIS3P1 MESD METTL15 METTL9 MGLL MGMT MGST2 MICU1 MID1 MID1IP1 MIER1 MIMS2 MIR17HG MIR181C MIR200C MIR3134 MIR3178 MIR365A MIR3689F MIR4422 MIR4483 MIR4669 MIR4708 MIR4734
MIR548AD MIR622 MIR9-1HG MKRN2 MLH3 MLN MLYCD MMADHC MMD MMP7 MMS19 MN1 MPDZ MPEG1 MRC2 MREG MRPL13 MRPL14 MRPL33 MRPL38 MRPL57 MRPS18A MRTFA MSANTD3 MT2A
MTAP MTDH MTFP1 MTMR12 MTMR14 MUC20 MUC3A MVP MYCBP2 MYH9 MYO16 MYO18B MYO1E NALCN NAPB NAV1 NCAPD2 NCBP2 NCOA7 NCOR2 NDUFB3 NDUFV2 NEK1 NEK7 NENF
NETO2 NEUROD4 NFATC1 NFE2L1 NFYB NHSL1 NHSL3 NIN NIPAL2 NIT2 NKAIN2 NLN NMNAT2 NOAZFP NOL3 NOP14-AS1 NOPCHAP1 NOS1AP NPEPPS NPNT NQO1 NQO2 NR1D1 NR1D2 NR1I2
NR2C2 NR2F2 NR3C1 NRAD1 NRG3 NRXN1 NSD1 NSG1 NSMCE2 NTS NUAK1 NUBPL NUDT13 NUP88 OASL OAT ODF1 OIT3 OLA1 ONECUT3 OPA1 OPCML OPRM1 OR9A4 OSBPL3
OSBPL8 OSCAR OSER1 OSGIN1 OSMR OXR1 P4HA1 PACC1 PACSIN2 PAH PAIP1 PAK6 PALM2AKAP2 PAM PAPPA PAPSS1 PARD6G PARN PAWR PBX1 PBX4 PC PCDH20 PCDH7 PCDH9
PCLO PCNT PCTP PDC PDE8A PDGFC PDIA4 PDLIM3 PDZRN3 PEAK1 PELI2 PEX2 PEX5L PFDN1 PFKP PFN1 PGAP1 PGD PHC3 PHF3 PHLDA1 PHOSPHO1 PHTF2 PHYHIPL PI15
PI4K2A PIEZO1 PIGK PIK3CA PIK3CB PIK3CD PIK3CG PIP4P2 PITPNM1 PJA2 PKD1 PKDCC PKIG PKM PLA2G2D PLA2G4A PLA2G6 PLAAT1 PLAC8L1 PLAUR PLCD1 PLEK PLEKHA3 PLEKHF1 PLEKHF2
PLEKHG6 PLK3 PLN PLPP2 PLRG1 PLXDC2 PLXNA2 PMS1 PNRC1 POGK POLI POLM POLQ POLR2J POLR3K POMP POR POU2F1 POU3F1 POU4F1 PPARD PPDPF PPIEL PPIF PPM1D
PPM1H PPP1R12A PPP1R12B PPP1R15B PPP1R37 PPP1R3A PPP2R5A PPP2R5E PPP4R1 PPP4R2 PRAG1 PRC1 PRDX1 PRDX6 PRELID3A PREP PREX2 PRKAA1 PRKAR2B PRKCD PRKG1 PRPSAP2 PRR13 PRRT1 PRRT3
PRRX1 PSMD11 PSMD4 PSMD6 PSMG1 PSPC1 PTCD1 PTGIR PTGR1 PTGR2 PTGS1 PTGS2 PTP4A1 PTPRK PTPRM PTTG1IP PTX3 PUM3 PVT1 PXDC1 PYGB QPCT RAB10 RAB24 RAB31
RAB32 RAB33A RAB3C RAB3GAP1 RABEP1 RABGGTB RABL2A RAD51B RAF1 RAI14 RALGPS2 RANBP6 RASA4 RASGRP3 RASL11B RASSF6 RASSF8 RBFOX1 RBFOX2 RBKS RBM14-RBM4 RBM27 RBM38 RBM47 RBMS3
RBMY1A1 RC3H1 RCAN2 RCC2 RD3 RESF1 RETREG1 REV3L REX1BD RGMA RGMB RGS10 RGS3 RGS4 RHOA RHOU RICTOR RIDA RLIG1 RMDN2 RND3 RNF11 RNF115 RNF139 RNF141
RNF213 RNF216 ROCK2 RORB RPL10A RPL5 RPLP1 RPRM RPS12 RPS15A RPS27A RPS3A RPS6 RPS6KA2 RREB1 RSPO2 RTP4 RUNX1 RUSF1 RXRA S1PR1 S1PR2 S1PR3 SAMD4A SAMD5
SARAF SASH1 SCAMP1 SCARA5 SCEL SCFD2 SCML4 SCPEP1 SCRN2 SCUBE3 SCYL1 SCYL3 SDCCAG8 SEC24D SEC63 SEMA3E SEMA4A SEMA6A SEMA6D SENP5 SEPHS1 SERAC1 SERPINA12 SERPINB9 SERPINE1
SERPINF1 SERTAD3 SETBP1 SETD7 SETX SFMBT2 SFRP2 SFTA1P SFXN5 SGK1 SGMS1 SGO2 SH3BP5 SH3RF2 SHISA2 SHLD1 SHROOM3 SIAH2 SIGLEC17P SIK2 SIK3 SIM1 SIM2 SIPA1 SIPA1L2
SIX4 SKOR1 SLC12A8 SLC16A6 SLC16A9 SLC1A4 SLC20A2 SLC22A12 SLC22A16 SLC22A23 SLC25A30 SLC25A35 SLC2A1 SLC30A1 SLC30A10 SLC30A4 SLC35E3 SLC35F3 SLC35G1 SLC35H1 SLC39A10 SLC40A1 SLC41A2 SLC44A3 SLC48A1
SLC4A4 SLC52A3 SLC66A3 SLC67A1-AS SLC67A2 SLC6A5 SLC7A11 SLC7A5 SLC7A5P1 SLEAR SLMAP SLPI SMAD3 SMARCA4 SMC5 SMCO1 SMG6 SMNDC1 SNRPD3 SNX1 SNX13 SNX18 SNX22 SNX29 SNX4
SOAT1 SOCS3 SOCS5 SOD1 SORBS2 SORCS1 SORCS3 SOX13 SP3 SPAG6 SPARC SPATA19 SPATS2 SPCS3 SPEN SPHK2 SPIC SPINK2 SPMIP3 SPP2 SPRED1 SPRY3 SPSB1 SPTSSA SQOR
SQSTM1 SRA1 SRC SRP9 SRRM1 SRXN1 SSC4D SSPN SSR3 ST13P4 ST3GAL1 ST3GAL2 ST3GAL4 ST7 ST8SIA2 ST8SIA4 STARD13 STAT1 STC2 STIM2 STK10 STK3 STON2 STRBP STRN
STXBP5L STYK1 SUB1 SULF1 SUMO2 SURF4 SUSD1 SWT1 SYNC SYNE1 SYNJ2 SYNPO2 SYT1 SYT10 SZT2 TACC1 TADA1 TALDO1 TANC1 TANC2 TATDN3 TAX1BP1 TBC1D12 TBC1D14 TBC1D22A
TBC1D23 TBC1D32 TBCE TBCEL TBL1XR1 TBXAS1 TCEANC TCF4 TCF7L2 TCFL5 TCIM TENT4B TERF2 TES TESPA1 TFPI TGFB2 TGIF1 TGM3 TIAM2 TINAG TKT TLE4 TLK1 TM4SF20
TMC1 TMC6 TMC7 TMCC1 TMEFF1 TMEFF2 TMEM108 TMEM117 TMEM119 TMEM132D TMEM14A TMEM174 TMEM179 TMEM217 TMEM242 TMEM44 TMEM63A TMEM64 TMPRSS6 TMSB15B TMSB4X TMTC2 TMTC3 TMTC4 TNC
TNFAIP2 TNFAIP3 TNFRSF11B TNFRSF1A TNIP1 TNIP2 TNRC6B TOGARAM2 TOM1 TOMM20 TP53INP1 TPD52L1 TPM1 TRAFD1 TRAM2 TRIB1 TRIM9 TRPM8 TRPV3 TSC2 TSEN2 TSKU TSPAN17 TSPAN2 TSPAN3
TTC33 TTC36 TTC9 TTLL1 TTLL11 TTYH1 TUBA1C TUBA3E TUBB3 TUBE1 TWF1 TWIST1 TXLNB TXN TXNDC11 TXNDC5 TXNRD1 UBC UBE2D2 UBE2E2 UBE2V2 UBE2Z UBE3D UBE4A UBL3
UBR5 UBXN6 UCN3 ULBP2 UNC5B UNQ6494 USP20 USP42 USPL1 UTRN VASN VCAN VCF1 VEGFA VEGFC VMP1 VPREB1 VPS13A VPS8 VRK2 VSTM4 VTA1 VTRNA1-2 VWA5B2 WAPL
WASF1 WASHC3 WDR75 WDR81 WDR91 WDSUB1 WNT5A WNT7B XCL2 XPOT XXYLT1 YAE1 YAF2 YES1 YIPF5 YPEL5 YWHAG YWHAZ ZBTB18 ZBTB20 ZBTB38 ZBTB46 ZBTB48 ZBTB8A ZBTB8B
ZC3H11A ZC3HAV1 ZDHHC17 ZDHHC19 ZDHHC20 ZFAND2B ZFAND5 ZFAT ZFPM2 ZGPAT ZMAT4 ZMIZ1 ZNF143 ZNF148 ZNF208 ZNF365 ZNF410 ZNF438 ZNF516 ZNF519 ZNF652 ZNF706 ZNF746 ZNF761 ZNG1B
ZNRF3 ZRSR2P1 ZSCAN12 ZSCAN2 ZWINT ZYX ZZEF1
